Mucopolysaccharidosis
Homo sapiens, Enrichr library Jensen DISEASES

Set type: genes associated with a disease
Resource: http://diseases.jensenlab.org/

Genes (11):
- ARSB (arylsulfatase B)
- GALNS (galactosamine (N-acetyl)-6-sulfatase)
- GLB1 (galactosidase beta 1)
- GNS (glucosamine (N-acetyl)-6-sulfatase)
- GUSB (glucuronidase beta)
- HGSNAT (heparan-alpha-glucosaminide N-acetyltransferase)
- HYAL1 (hyaluronidase 1)
- IDS (iduronate 2-sulfatase)
- IDUA (alpha-L-iduronidase)
- SGSH (N-sulfoglucosamine sulfohydrolase)
- SUMF1 (sulfatase modifying factor 1)
